IER5 (Homo sapiens): relations recorded in curated interaction databases

IER5 interacts with AICDA (BioGRID) [PMID 23277564]; CDC25B (BioGRID) [PMID 30468767]; HNF4A (BIND) [PMID 14988562]; HSF1 (IntAct) [PMID 25816751, 26496226]; MAX (BIND) [PMID 12808131]; MINK1 (IntAct) [PMID 25816751, 26496226]; MYC (BIND) [PMID 12808131]; PPP2CA (IntAct) [PMID 26496226]; PPP2R1A (IntAct/BioGRID) [PMID 28330616, 33961781]; PPP2R2A (IntAct/BioGRID) [PMID 28330616]; PPP2R2B (IntAct/BioGRID) [PMID 19156129, 28330616, 33961781]; PPP2R2C (IntAct/BioGRID) [PMID 26186194, 28330616, 28514442, 33961781]; PPP2R2D (IntAct/BioGRID) [PMID 28330616, 28514442, 33961781]; RIGI (BioGRID) [PMID 32513696]; RPS6KB1 (IntAct) [PMID 26496226]; TAF1 (BIND) [PMID 12808131]; XPO1 (BioGRID) [PMID 26673895].